Disease: keratosis
Species: Caenorhabditis elegans
Database: Alliance of Genome Resources disease annotations
Description: A skin disease characterized_by growth of keratin on the skin or mucous membranes.
Identifier: DOID:161
Synonyms: Keratoderma Blennorrhagicum; Keratoma; Keratomas; Keratoses; Keratosis Blennorrhagica
Parent terms: is a skin disease
Child terms with annotated genes: erythrokeratodermia variabilis (3); acrokeratosis verruciformis (1); ichthyosis (49); keratosis follicularis (5); palmoplantar keratosis (14); porokeratosis (5); seborrheic keratosis (2); cholesteatoma (6)
Evidence codes: IEA electronic annotation

Associated genes (19):
- mlt-7 (Peroxidase mlt-7 light chain): implicated via orthology, IEA based on MPO (Hsa)
- cpr-8 (Peptidase C1A papain C-terminal domain-containing protein): implicated via orthology, IEA based on CTSB (Hsa)
- cpr-4 (Cathepsin B-like cysteine proteinase 4): implicated via orthology, IEA based on CTSB (Hsa)
- cpr-1 (Gut-specific cysteine proteinase): implicated via orthology, IEA based on CTSB (Hsa)
- smrd-1 (SWI/SNF-related matrix-associated actin-dependent regulator of chromatin subfamily A containing DEAD/H box 1 homolog): implicated via orthology, IEA based on SMARCAD1 (Hsa)
- skpo-1 (Peroxidase skpo-1): implicated via orthology, IEA based on MPO (Hsa)
- F32H5.1 (Peptidase C1A papain C-terminal domain-containing protein): implicated via orthology, IEA based on CTSB (Hsa)
- ctl-3 (Catalase): implicated via orthology, IEA based on CAT (Hsa)
- gst-10 (Glutathione S-transferase P 10;glutathione transferase): implicated via orthology, IEA based on GSTM1 (Hsa)
- cpr-3 (Cathepsin B-like cysteine proteinase 3): implicated via orthology, IEA based on CTSB (Hsa)
- cpr-9 (Peptidase C1A papain C-terminal domain-containing protein): implicated via orthology, IEA based on CTSB (Hsa)
- cpr-5 (Cathepsin B-like cysteine proteinase 5): implicated via orthology, IEA based on CTSB (Hsa)
- cpr-2 (Peptidase C1A papain C-terminal domain-containing protein): implicated via orthology, IEA based on CTSB (Hsa)
- ctl-1 (Catalase-2): implicated via orthology, IEA based on CAT (Hsa)
- ctl-2 (Peroxisomal catalase 1): implicated via orthology, IEA based on CAT (Hsa)
- skpo-2 (peroxidase): implicated via orthology, IEA based on MPO (Hsa)
- W07B8.4 (Peptidase C1A papain C-terminal domain-containing protein): implicated via orthology, IEA based on CTSB (Hsa)
- cpr-6 (Cathepsin B-like cysteine proteinase 6): implicated via orthology, IEA based on CTSB (Hsa)
- gst-23 (Glutathione S-transferase): implicated via orthology, IEA based on GSTM1 (Hsa)

Further genes annotated to more specific terms (77):
- abhd-5.1 (Abhydrolase domain-containing protein abhd-5.1)
- abhd-5.2 (Abhydrolase domain-containing protein abhd-5.2)
- abt-2 (ABC transporter domain-containing protein)
- acs-17 (long-chain-fatty-acid--CoA ligase)
- acs-20 (long-chain-fatty-acid--CoA ligase)
- acs-22 (Very long-chain fatty acid transport protein;long-chain-fatty-acid--CoA ligase)
- acs-4 (long-chain-fatty-acid--CoA ligase)
- age-1 (Phosphatidylinositol 3-kinase age-1)
- alh-4 (Aldehyde dehydrogenase)
- alh-5 (Aldehyde dehydrogenase)
- aps-1 (AP complex subunit sigma)
- atgl-1 (PNPLA domain-containing protein;Patatin-like phospholipase domain-containing protein atgl-1)
- ced-3 (Cell death protein 3 subunit p17)
- cki-2 (Cyclin-dependent kinase inhibitor domain-containing protein)
- cpi-1 (Cystatin cpi-1)
- cpi-2 (Cystatin cpi-2)
- dhcr-7 (7-dehydrocholesterol reductase)
- dhs-16 (3beta-hydroxysteroid dehydrogenase dhs-16)
- dhs-2 (17-beta-hydroxysteroid dehydrogenase type 6)
- dhs-20 (Retinol dehydrogenase 7)
- drd-5 (dietary restriction down regulated)
- F32D8.13 (Phosphomevalonate kinase)
- fdps-1 (Farnesyl pyrophosphate synthase)
- gba-1 (Putative glucosylceramidase 1)
- gba-2 (Putative glucosylceramidase 2)
- gba-3 (Putative glucosylceramidase 3)
- gba-4 (Putative glucosylceramidase 4)
- gna-1 (Glucosamine 6-phosphate N-acetyltransferase)
- gna-2 (glucosamine-phosphate N-acetyltransferase)
- hif-1 (Hypoxia-inducible factor 1;PAS domain-containing protein)
- hmp-2 (Armadillo/beta-catenin-like repeat protein;Beta-catenin-like protein hmp-2)
- hsd-1 (3beta-hydroxysteroid dehydrogenase/Delta(5)-Delta(4) isomerase 1)
- hyl-1 (Ceramide synthase hyl-1;TLC domain-containing protein)
- hyl-2 (Ceramide synthase hyl-2)
- ifa-1 (Intermediate filament protein A;Intermediate filament protein ifa-1)
- ifa-3 (Intermediate filament protein ifa-3)
- ifb-2 (Intermediate filament protein ifb-2)
- ifc-1 (Intermediate filament protein ifc-1)
- ifc-2 (IF rod domain-containing protein;Intermediate Filament, C;Intermediate filament protein ifc-2)
- K03B8.6 (uncharacterized protein)
- K08B4.7 (Cystatin)
- let-756 (Protein let-756)
- lid-1 (AB hydrolase-1 domain-containing protein;Abhydrolase domain-containing protein lid-1)
- lipl-3 (Lipase lipl-3)
- lrp-2 (EGF-like domain-containing protein)
- mua-6 (Intermediate filament protein ifa-2)
- mvk-1 (GHMP kinase C-terminal domain-containing protein)
- nex-3 (Annexin)
- nipa-1 (Magnesium transporter NIPA2)
- ocr-1 (ANK_REP_REGION domain-containing protein;Ion transport domain-containing protein)
- ocr-2 (Ion transport domain-containing protein)
- ocr-4 (Ion transport domain-containing protein)
- orai-1 (Protein orai)
- osm-9 (Ion transport domain-containing protein)
- phdh-1 (D-3-phosphoglycerate dehydrogenase)
- piga-1 (PIGA GPI anchor biosynthesis domain-containing protein)
- pigl-1 (N-acetylglucosaminylphosphatidylinositol deacetylase)
- rom-3 (Peptidase S54 rhomboid domain-containing protein)
- rom-4 (Peptidase S54 rhomboid domain-containing protein;Rhomboid-like protein)
- sca-1 (Calcium-transporting ATPase)
- snap-29 (Soluble NSF attachment protein 29)
- srp-7 (Serpin domain-containing protein)
- srp-8 (Serpin domain-containing protein)
- ssu-1 (Sulfotransferase ssu-1)
- sta-1 (Signal transducer and activator of transcription 1)
- stim-1 (Stromal interaction molecule 1)
- sul-2 (Sulfatase N-terminal domain-containing protein)
- T23D8.3 (Protein LTV1 homolog)
- try-1 (Peptidase S1 domain-containing protein)
- vab-19 (ANK_REP_REGION domain-containing protein)
- vab-9 (Transmembrane protein 47)
- vnut-1 (Major facilitator superfamily (MFS) profile domain-containing protein)
- xpd-1 (General transcription and DNA repair factor IIH helicase subunit XPD)
- Y37E11AM.3 (3-dehydrosphinganine reductase;3-ketodihydrosphingosine reductase)
- Y48B6A.13 (Diphosphomevalonate decarboxylase)
- Y56A3A.2 (Membrane-bound transcription factor site-2 protease)
- zmp-5 (Peptidase metallopeptidase domain-containing protein)
